neutral amino acid transport
Aspergillus nidulans FGSC A4, Gene Ontology annotations

The directed movement of neutral amino acids, amino acids with no net charge, into, out of or within a cell, or between cells, by means of some agent such as a transporter or pore.

Identifier: GO:0015804
Parent terms: is a amino acid transport
Child terms with annotated genes: L-cystine transport (1); glycine transport (2); serine transport (2); neutral amino acid transmembrane import into vacuole (1); L-cysteine transport (1)
Aspect: biological process
Evidence codes: IEA electronic annotation

Genes annotated directly (1):
- ANIA_06782 (dicarboxylate/amino acid:cation symporter): involved in, IEA

Further genes annotated to more specific terms (6):
- ANIA_03195 (putative 2-ketogluconate transporter)
- ANIA_10338 (putative amino acid transporter)
- ANIA_00275 (putative L-cystine transporter)
- ANIA_10445 (sideroflexin family transporter)
- ANIA_04250 (putative mitochondrial carrier protein (Ymc1))
- AN3663
